Set: acquired abnormal hair pattern
Species: Homo sapiens
Database: Harmonizome dataset GWASdb SNP-Phenotype Associations
Description: An abnormality of the distribution of hair growth that is acquired during the course of life. (Human Phenotype Ontology, HP_0011360)
Link: http://jjwanglab.org/gwasdb/gwasdb2/gwasdb2/go_trait/HP:0011360
Set type: phenotype
Association: gene-phenotype associations by manual GWAS curation
Measurement: genetic association by data aggregation from genome-wide association and other genetic association studies

Genes (30):
IL2RA, TSBP1, SLC16A12, LOC100288310, MALRD1, STX17, ITK, ST8SIA5, NTM, APOLD1, ST3GAL3, CPVL, MICA, MUCL3, IQSEC3, ZNF217, OPCML, ALPK1, BTNL2, EHMT2, ACOX1, STARD13, UNC5C, THSD4, DCBLD1,
FNDC3B, AFG2A, CSMD1, ZNF677, UBE2E2
